Organism: Homo sapiens
Source: miEAA, miRPathDB GO Cellular component mature

microRNAs (9):
hsa-miR-106b-5p, hsa-miR-17-5p, hsa-miR-20a-5p, hsa-miR-20b-5p, hsa-miR-30d-5p, hsa-miR-4761-3p, hsa-miR-519d-3p, hsa-miR-595, hsa-miR-93-5p

microRNA set: autophagosome
